Organism: Homo sapiens
Source: Enrichr library Rare Diseases AutoRIF Gene Lists
Set type: genes associated with a disease
Resource: https://amp.pharm.mssm.edu/geneshot/

Genes (47):
ADA, ADRB2, ALOX5AP, ARC, BAD, C7, CAST, CCNY, CGA, CIT, COL4A1, DIP2C, DMD, DPT, ERAS, F2, FES, FEV, FRY, GAN, GRIK2, HIRA, IL4, IL6, LAMA1,
LHB, MAL, MARCO, MIP, MOS, MTHFR, NUCLEOLIN, PALM, PGP, POLE, PROCR, PSD, PTPRM, RHO, SHB, SPR, SRI, ST7, STAM, STS, TDG, TUB

Gene list: Cerebral palsy spastic hemiplegic
